Organism: Homo sapiens
Source: miEAA, miRPathDB GO Biological process mature

microRNAs (1):
- hsa-miR-125b-5p

microRNA set: positive regulation of T cell mediated immune response to tumor cell
